Set: 12471243-TableS2
Species: Homo sapiens
Database: Harmonizome dataset GeneSigDB Published Gene Signatures
Study: PMID:12471243
Link: http://genesigdb.org/genesigdb/signaturedetail.jsp?signatureId=12471243-TableS2
Set type: PubMedID
Association: gene-PubMedID associations by PubMedID of publication reporting gene signature
Measurement: association by data aggregation

Genes (368):
AAK1 ABL1 ACVR1 ACVR1B ACVR1C ACVR2A ACVR2B ADCK1 ADCK2 ADCK5 AGER AKT1 AKT2 AKT3 ALK AMHR2 ARAF ATM ATR AURKA AURKC AXL BCKDK BCR BLK
BMP2K BMPR1A BMPR1B BMPR2 BMX BRAF BRD2 BRD3 BRD4 BRDT BRSK1 BRSK2 BTK BUB1 CAMK1 CAMK1G CAMK2A CAMK2B CAMKK1 CAMKK2 CASK CDC7 CDK10 CDK13 CDK14
CDK15 CDK16 CDK17 CDK18 CDK2 CDK4 CDK5 CDK6 CDK7 CDK8 CDK9 CDKL1 CDKL2 CDKL3 CDKL4 CDKL5 CILK1 CIT CLK1 CLK2 CLK3 CLK4 CLUL1 COQ8A CSK
CSNK1A1 CSNK1G2 CSNK2A1 CSNK2A2 DAPK1 DAPK2 DAPK3 DDR1 DDR2 DSTYK DYRK1A DYRK1B DYRK2 DYRK3 DYRK4 EEF2K EGFR EIF2AK1 EIF2AK2 EPHA3 EPHA4 EPHA6 EPHA7 EPHA8 EPHB2
EPHB6 ERBB3 ERLIN1 FASTK FER FES FGFR1 FGFR2 FGFR3 FGFR4 FGR FLT1 FLT3 FLT4 FRK FYN GAK GCK GRK3 GRK4 GRK7 GSK3A GSK3B GUCY2C GUCY2D
GUCY2F HCK HIPK1 HIPK2 HIPK3 HIPK4 HUNK IGF1R IKBKB ILK INSR INSRR IRAK1 IRAK2 IRAK3 IRAK4 ITK JAK1 JAK2 JAK3 KDR KIT KSR1 KSR2 LATS1
LATS2 LCK LIMK1 LIMK2 LRRK1 LRRK2 LTK LYN MAK MAP2K1 MAP2K2 MAP2K3 MAP2K4 MAP2K5 MAP2K6 MAP2K7 MAP3K1 MAP3K10 MAP3K13 MAP3K14 MAP3K2 MAP3K3 MAP3K4 MAP3K5 MAP3K6
MAP3K7 MAP3K8 MAP3K9 MAP4K1 MAP4K3 MAP4K4 MAP4K5 MAPK1 MAPK10 MAPK14 MAPK3 MAPK6 MAPK8 MAPK9 MAPKAPK2 MAPKAPK3 MAPKAPK5 MARK1 MARK2 MARK3 MARK4 MAST1 MAST2 MAST3 MAST4
MASTL MATK MELK MET MINK1 MKNK1 MKNK2 MLKL MOS MUSK MYLK MYLK2 MYO3A MYO3B NEK1 NEK10 NEK11 NEK2 NEK3 NEK4 NEK5 NEK6 NEK7 NEK8 NEK9
NLK NRBP1 NRBP2 NUAK1 NUMBL OSR1 PAK1 PAK2 PAK3 PAK4 PAK5 PAK6 PASK PBK PDGFRA PDGFRB PDK1 PDK2 PDK3 PDK4 PIK3R4 PIM1 PIM2 PIM3 PINK1
PKD1 PKMYT1 PKN1 PKN2 PKN3 PLK1 PLK2 PLK3 PLK4 PNCK PRKACA PRKCG PRKCH PRKCQ PRKCZ PRKD2 PRKD3 PRKG2 PRKX PRKY PRP4K PSKH1 PSKH2 PTK2B PTK6
PTK7 RAF1 RET RIOK1 RIOK2 RIOK3 RIPK1 RIPK2 RIPK3 RNASEL ROCK1 ROCK2 ROR1 ROR2 ROS1 RPS6KA1 RPS6KA2 RPS6KA5 RPS6KA6 RPS6KB1 RPS6KC1 RYK SCYL1 SCYL2 SCYL3
SGK1 SGK2 SGK3 SLK SMG1 SNRK SPEG SRC SRMS SRPK1 SRPK2 STK10 STK11 STK16 STK17B STK24 STK25 STK3 STK33 STK35 STK38 STK4 STRADA STRADB STYK1
SYK TAF1 TAF1L TBCK TBK1 TEC TEK TEN1 TESK1 TESK2 TEX14 TGFBR1 TIE1 TLK1 TLK2 TNK1 TNK2 TRIB2 TRIB3 TRIO TRPM6 TRPM7 TRRAP TSSK2 TSSK3
TSSK4 TTBK1 TTBK2 TTK TTN TXK TYK2 TYRO3 ULK1 ULK2 ULK3 ULK4 VRK1 VRK2 VRK3 WNK1 WNK4 ZAP70
